Relations of Homo sapiens SRPK2 in curated interaction databases, through Pathway Commons

SRPK2 interacts with AATF (IntAct/BioGRID) [PMID 32707033]; ABL1 (IntAct/BioGRID) [PMID 23602568]; ACIN1 (IntAct/BioGRID) [PMID 19592491, 22365833, 23602568, 33961781]; ACTB (BioGRID) [PMID 26167880]; ACTG1 (BioGRID) [PMID 26167880]; ADAMTS18 (BioGRID) [PMID 26167880]; ADAP1 (IntAct) [PMID 23602568]; ADAR (IntAct/BioGRID) [PMID 32707033]; ADARB1 (BioGRID) [PMID 33961781]; ADGRG5 (IntAct/BioGRID) [PMID 23602568]; ADPRH (IntAct/BioGRID) [PMID 23602568]; AHCYL1 (IntAct/BioGRID) [PMID 23602568]; AKAP13 (BioGRID) [PMID 26167880]; AKAP17A (BioGRID) [PMID 33961781]; AKT1 (BioGRID) [PMID 19592491]; ALDOA (BioGRID) [PMID 26167880]; ALKBH3 (IntAct/BioGRID) [PMID 23602568]; ALMS1 (IntAct/BioGRID) [PMID 23602568]; ALPL (BioGRID) [PMID 26167880]; AMER1 (BioGRID) [PMID 26167880]; AMMECR1L (IntAct/BioGRID) [PMID 23602568]; ANK3 (BioGRID) [PMID 26167880]; ANKFY1 (BioGRID) [PMID 26167880]; ANKRD35 (BioGRID) [PMID 26167880]; ANOS1 (BioGRID) [PMID 33961781].
SRPK2 interacts with AP1M1 (BioGRID) [PMID 26167880]; APEX1 (IntAct/BioGRID) [PMID 23602568]; APOBEC3C (IntAct/BioGRID) [PMID 23602568]; APP (IntAct/BioGRID) [PMID 21832049, 31413325, 35914814]; ARFGEF3 (BioGRID) [PMID 26167880]; ARGLU1 (IntAct/BioGRID) [PMID 22365833, 23602568, 33961781]; ARHGAP12 (IntAct/BioGRID) [PMID 23602568]; ARK2N (IntAct/BioGRID) [PMID 23602568]; ARL6IP4 (IntAct/BioGRID) [PMID 23602568, 32707033]; ARPC1B (IntAct/BioGRID) [PMID 23602568]; ARRB2 (IntAct/BioGRID) [PMID 17620599]; ARSG (BioGRID) [PMID 26167880]; ASL (BioGRID) [PMID 26167880]; ATAD3B (IntAct/BioGRID) [PMID 32707033]; ATAT1 (IntAct/BioGRID) [PMID 23602568]; ATG16L1 (BioGRID) [PMID 30196744]; AURKA (IntAct/BioGRID) [PMID 23602568]; BAG3 (BioGRID) [PMID 26167880]; BAIAP2 (IntAct/BioGRID) [PMID 23602568]; BAP1 (BioGRID) [PMID 35446349]; BARD1 (BioGRID) [PMID 22990118]; BAZ1A (BioGRID) [PMID 26167880]; BCAR1 (IntAct) [PMID 28007913]; BCL9L (BioGRID) [PMID 26167880]; BCLAF1 (IntAct/BioGRID) [PMID 23602568, 26167880, 32707033, 33961781].
SRPK2 interacts with BMI1 (BioGRID) [PMID 24457600]; BMP4 (BioGRID) [PMID 27684187]; BMS1 (IntAct/BioGRID) [PMID 32707033]; BOP1 (IntAct/BioGRID) [PMID 32707033]; BRD3 (IntAct/BioGRID) [PMID 23602568, 31753913]; BRIX1 (BioGRID) [PMID 33961781]; BTF3 (BioGRID) [PMID 33644029]; BTG3 (IntAct) [PMID 35914814]; BUD13 (BioGRID) [PMID 26167880, 33961781]; C16orf78 (IntAct/BioGRID) [PMID 23602568]; C1orf174 (IntAct) [PMID 23602568]; C1orf35 (IntAct/BioGRID) [PMID 23602568, 32707033, 34133714]; C4orf46 (IntAct/BioGRID) [PMID 23602568]; C7orf50 (IntAct/BioGRID) [PMID 32707033]; C8orf33 (IntAct/BioGRID) [PMID 32707033]; CACNG2 (IntAct/BioGRID) [PMID 23602568]; CACTIN (BioGRID) [PMID 33961781]; CADPS2 (BioGRID) [PMID 26167880]; CALCOCO1 (BioGRID) [PMID 26167880]; CAMSAP1 (BioGRID) [PMID 26167880]; CAND1 (IntAct/BioGRID) [PMID 23602568]; CARD11 (BioGRID) [PMID 26167880]; CARHSP1 (BioGRID) [PMID 26167880]; CASK (IntAct/BioGRID) [PMID 23602568]; CAVIN2 (BioGRID) [PMID 35831314].
SRPK2 interacts with CBLN4 (IntAct/BioGRID) [PMID 23602568]; CBX5 (IntAct/BioGRID) [PMID 23602568, 35831314]; CBX6 (BioGRID) [PMID 33961781]; CCAR1 (IntAct/BioGRID) [PMID 32707033]; CCDC137 (IntAct/BioGRID) [PMID 32707033, 33961781]; CCDC28A (IntAct/BioGRID) [PMID 23602568]; CCDC86 (IntAct/BioGRID) [PMID 26167880, 32707033]; CCDC88B (BioGRID) [PMID 26167880]; CCDC97 (IntAct/BioGRID) [PMID 23602568]; CCM2 (IntAct/BioGRID) [PMID 23602568]; CCNF (BioGRID) [PMID 36114006]; CD53 (IntAct) [PMID 23602568]; CDC42EP4 (IntAct/BioGRID) [PMID 23602568]; CDC5L (IntAct/BioGRID) [PMID 32707033]; CDK12 (BioGRID) [PMID 26167880, 33961781]; CDK13 (BioGRID) [PMID 23602568, 26167880, 33961781]; CDK7 (IntAct/BioGRID) [PMID 23602568, 32707033]; CDK9 (BioGRID) [PMID 35271311]; CDKN2A (IntAct/BioGRID) [PMID 32707033]; CEBPZ (IntAct/BioGRID) [PMID 32707033, 33961781]; CENPV (IntAct/BioGRID) [PMID 32707033]; CEP170 (BioGRID) [PMID 26167880]; CHD1L (BioGRID) [PMID 26167880]; CHD2 (IntAct/BioGRID) [PMID 23602568]; CHEK2 (BioGRID) [PMID 26167880].
SRPK2 interacts with CHERP (IntAct/BioGRID) [PMID 23602568]; CHRNA5 (IntAct) [PMID 23602568]; CHTOP (IntAct/BioGRID) [PMID 23602568, 32707033]; CHUK (IntAct/BioGRID) [PMID 23602568]; CLASP1 (BioGRID) [PMID 26167880]; CLASP2 (BioGRID) [PMID 26167880]; CLASRP (IntAct/BioGRID) [PMID 23602568, 26167880, 33961781]; CLCNKA (BioGRID) [PMID 26167880]; CLDN19 (IntAct/BioGRID) [PMID 23602568]; CLIC5 (IntAct) [PMID 23602568]; CLK1 (IntAct/BioGRID) [PMID 23602568, 34133714]; CLK2 (IntAct/BioGRID) [PMID 21516116, 25416956]; CLK3 (IntAct/BioGRID) [PMID 23602568, 25416956, 32707033, 33961781, 34133714]; CLU (BioGRID) [PMID 26167880]; COIL (IntAct/BioGRID) [PMID 32296183]; COMMD5 (BioGRID) [PMID 35271311]; CPLANE1 (BioGRID) [PMID 26167880]; CPSF6 (IntAct/BioGRID) [PMID 23602568, 33961781, 35271311]; CPSF7 (BioGRID) [PMID 26167880, 34133714]; CRTC1 (BioGRID) [PMID 26167880]; CSAG1 (IntAct/BioGRID) [PMID 23602568]; CTCF (IntAct/BioGRID) [PMID 32707033]; CTNNBL1 (IntAct/BioGRID) [PMID 22365833]; CUL3 (IntAct/BioGRID) [PMID 21145461, 35563538]; DAW1 (IntAct/BioGRID) [PMID 23602568].
SRPK2 interacts with DBF4B (IntAct/BioGRID) [PMID 23602568]; DCAF10 (BioGRID) [PMID 26167880]; DDRGK1 (BioGRID) [PMID 32807901]; DDX18 (IntAct/BioGRID) [PMID 32707033]; DDX21 (IntAct/BioGRID) [PMID 23602568, 26167880, 33961781]; DDX23 (IntAct/BioGRID) [PMID 32707033]; DDX24 (IntAct/BioGRID) [PMID 32707033, 33961781]; DDX27 (IntAct/BioGRID) [PMID 32707033, 33961781]; DDX31 (BioGRID) [PMID 33961781]; DDX39A (IntAct/BioGRID) [PMID 23602568]; DDX39B (IntAct/BioGRID) [PMID 23602568, 26167880]; DDX3X (BioGRID) [PMID 26167880]; DDX46 (IntAct/BioGRID) [PMID 22365833, 23602568, 26167880, 32707033, 33961781]; DDX47 (IntAct/BioGRID) [PMID 32707033]; DDX5 (IntAct/BioGRID) [PMID 32707033]; DDX50 (IntAct/BioGRID) [PMID 23602568, 26167880, 32707033, 34133714]; DDX51 (IntAct/BioGRID) [PMID 32707033, 33961781]; DDX52 (IntAct/BioGRID) [PMID 32707033]; DDX54 (IntAct/BioGRID) [PMID 32707033]; DDX56 (IntAct/BioGRID) [PMID 32707033]; DDX6 (IntAct/BioGRID) [PMID 23602568]; DGCR8 (BioGRID) [PMID 23602568, 33961781]; DHX15 (IntAct/BioGRID) [PMID 23602568, 32707033]; DHX30 (IntAct/BioGRID) [PMID 32707033]; DHX8 (IntAct/BioGRID) [PMID 23602568, 26186194, 33961781, 34079125].
SRPK2 interacts with DIDO1 (IntAct/BioGRID) [PMID 23602568, 26167880, 33961781]; DKC1 (IntAct/BioGRID) [PMID 32707033]; DNAH6 (BioGRID) [PMID 26167880]; DNAH9 (BioGRID) [PMID 26167880]; DNAJB7 (IntAct) [PMID 23602568]; DNAJC2 (BioGRID) [PMID 33957083]; DNAJC8 (IntAct/BioGRID) [PMID 23602568]; DOCK3 (BioGRID) [PMID 26167880]; DOT1L (BioGRID) [PMID 35850772]; DRAP1 (IntAct/BioGRID) [PMID 23602568]; DRG1 (IntAct/BioGRID) [PMID 23602568]; DROSHA (IntAct/BioGRID) [PMID 23602568, 33961781]; DYRK1A (IntAct) [PMID 35914814]; DYRK2 (IntAct/BioGRID) [PMID 32707033]; EBNA1BP2 (IntAct/BioGRID) [PMID 32707033, 33961781]; ECT2 (BioGRID) [PMID 26167880]; EED (BioGRID) [PMID 26167880]; EFCAB12 (BioGRID) [PMID 26167880]; EFTUD2 (IntAct/BioGRID) [PMID 28515276, 32707033]; EGLN2 (IntAct/BioGRID) [PMID 23602568]; EIF1AY (IntAct/BioGRID) [PMID 23602568]; EIF3A (BioGRID) [PMID 26167880]; EIF4A3 (IntAct/BioGRID) [PMID 23602568]; EIF4B (BioGRID) [PMID 26167880]; EIF4G1 (BioGRID) [PMID 26167880].
SRPK2 interacts with ELAVL3 (BioGRID) [PMID 26167880]; ELP6 (BioGRID) [PMID 26167880]; ENOX2 (IntAct/BioGRID) [PMID 23602568]; ENSA (BioGRID) [PMID 26167880]; EP300 (BioGRID) [PMID 33742100]; EPB41L1 (IntAct/BioGRID) [PMID 23602568]; EPB41L2 (IntAct/BioGRID) [PMID 32707033]; EPB41L4A (IntAct/BioGRID) [PMID 23602568]; EPB41L4B (BioGRID) [PMID 26167880]; EPM2A (BioGRID) [PMID 26167880]; EPS8L1 (BioGRID) [PMID 26167880]; EPS8L3 (IntAct/BioGRID) [PMID 23602568]; ERBB3 (BioGRID) [PMID 26167880]; ERC1 (BioGRID) [PMID 26167880]; ERCC3 (IntAct/BioGRID) [PMID 23602568]; ERN1 (IntAct/BioGRID) [PMID 23602568]; ESR1 (IntAct/BioGRID) [PMID 21182205, 31527615, 33731348]; ESR2 (BioGRID) [PMID 29509190]; EVI5L (IntAct/BioGRID) [PMID 23602568]; EXOSC8 (BioGRID) [PMID 34133714]; F5 (BioGRID) [PMID 26167880]; FAM43A (BioGRID) [PMID 26167880]; FAM76B (IntAct/BioGRID) [PMID 23602568]; FAM90A1 (IntAct/BioGRID) [PMID 23602568]; FBL (BioGRID) [PMID 34079125].
SRPK2 interacts with FBXO24 (BioGRID) [PMID 26167880]; FBXW7 (BioGRID) [PMID 33658012]; FCF1 (IntAct) [PMID 23602568]; FCHO1 (BioGRID) [PMID 26167880]; FGF12 (IntAct/BioGRID) [PMID 23602568]; FGFBP1 (BioGRID) [PMID 33961781]; FGFR3 (BioGRID) [PMID 26167880]; FIP1L1 (BioGRID) [PMID 26167880]; FMNL1 (BioGRID) [PMID 26167880]; FOXK2 (IntAct/BioGRID) [PMID 25609649]; FOXL2 (IntAct/BioGRID) [PMID 25609649]; FOXN3 (IntAct/BioGRID) [PMID 23602568]; FOXQ1 (IntAct/BioGRID) [PMID 25609649]; FTSJ3 (IntAct/BioGRID) [PMID 32707033, 33961781]; FXR1 (IntAct/BioGRID) [PMID 32296183]; FXR2 (IntAct/BioGRID) [PMID 25416956, 26167880, 29395067, 32707033, 34133714]; GABARAP (IntAct/BioGRID) [PMID 23602568]; GABARAPL1 (IntAct/BioGRID) [PMID 23602568]; GAR1 (IntAct/BioGRID) [PMID 32707033]; GBF1 (BioGRID) [PMID 26167880]; GCC2 (BioGRID) [PMID 26167880]; GGCX (BioGRID) [PMID 26167880]; GHR (BioGRID) [PMID 26167880]; GLRA4 (BioGRID) [PMID 26167880]; GLYR1 (BioGRID) [PMID 33961781].
SRPK2 interacts with GNGT2 (BioGRID) [PMID 26167880]; GNL2 (IntAct/BioGRID) [PMID 32707033, 33961781]; GPATCH4 (IntAct/BioGRID) [PMID 32707033]; GPATCH8 (BioGRID) [PMID 33961781]; GPS1 (BioGRID) [PMID 35831314]; GRSF1 (BioGRID) [PMID 32877691]; GSE1 (BioGRID) [PMID 26167880]; GSK3A (BioGRID) [PMID 27684187]; GTF2E1 (IntAct/BioGRID) [PMID 23602568]; GTF3C4 (IntAct/BioGRID) [PMID 32707033]; GTPBP4 (IntAct/BioGRID) [PMID 26167880, 32707033, 33961781]; GXYLT2 (BioGRID) [PMID 26167880]; H1-1 (BioGRID) [PMID 33961781]; H1-4 (BioGRID) [PMID 33961781]; H2AC21 (BioGRID) [PMID 33961781]; H2BC12 (BioGRID) [PMID 26167880]; HBS1L (IntAct/BioGRID) [PMID 23602568]; HDLBP (BioGRID) [PMID 36244648]; HECTD1 (BioGRID) [PMID 29511261]; HERC3 (BioGRID) [PMID 26167880]; HIRIP3 (IntAct/BioGRID) [PMID 23602568]; HIVEP1 (BioGRID) [PMID 26167880]; HMCES (IntAct) [PMID 23602568]; HMCN2 (BioGRID) [PMID 26167880]; HMGA1 (BioGRID) [PMID 26167880].
SRPK2 interacts with HMGN2 (BioGRID) [PMID 26167880]; HMGN3 (IntAct/BioGRID) [PMID 23602568]; HMGXB4 (BioGRID) [PMID 26167880]; HNRNPA1 (BioGRID) [PMID 26167880]; HNRNPA3 (BioGRID) [PMID 26167880]; HNRNPC (IntAct/BioGRID) [PMID 23602568, 26167880]; HNRNPCL1 (IntAct/BioGRID) [PMID 23602568]; HNRNPH2 (IntAct/BioGRID) [PMID 23602568]; HNRNPK (BioGRID) [PMID 26167880]; HNRNPL (BioGRID) [PMID 28611215]; HNRNPM (IntAct/BioGRID) [PMID 23602568]; HNRNPUL2 (IntAct/BioGRID) [PMID 32707033]; HOMER3 (IntAct/BioGRID) [PMID 23602568]; HOXB6 (IntAct/BioGRID) [PMID 32296183]; HP1BP3 (IntAct/BioGRID) [PMID 32707033, 33961781]; HSP90AA2P (IntAct) [PMID 32707033]; HSP90AB2P (IntAct/BioGRID) [PMID 32707033]; HTATSF1 (BioGRID) [PMID 26167880]; IFIT5 (IntAct/BioGRID) [PMID 23602568]; ILF3 (BioGRID) [PMID 33961781]; INO80B (BioGRID) [PMID 28561026]; IRS2 (BioGRID) [PMID 26167880]; ISLR (BioGRID) [PMID 26167880]; JMJD1C (BioGRID) [PMID 26167880]; JUN (IntAct) [PMID 25609649].
SRPK2 interacts with KANK2 (BioGRID) [PMID 26167880]; KCNN2 (IntAct/BioGRID) [PMID 23602568]; KHDRBS1 (BioGRID) [PMID 26167880]; KIF11 (BioGRID) [PMID 26167880]; KNOP1 (IntAct/BioGRID) [PMID 32707033]; KRAS (BioGRID) [PMID 27684187]; KRI1 (IntAct/BioGRID) [PMID 32707033]; KRR1 (IntAct/BioGRID) [PMID 32707033]; KRT78 (BioGRID) [PMID 26167880]; LARP7 (IntAct/BioGRID) [PMID 32707033]; LAS1L (IntAct/BioGRID) [PMID 32707033]; LBR (BioGRID) [PMID 26167880]; LCA5 (IntAct/BioGRID) [PMID 23602568]; LCE3D (IntAct/BioGRID) [PMID 23602568]; LDHA (BioGRID) [PMID 34133714]; LDHC (BioGRID) [PMID 26167880]; LGMN (BioGRID) [PMID 28826672]; LIN28A (IntAct) [PMID 34816099]; LIN28B (IntAct/BioGRID) [PMID 32707033]; LINC00322 (BioGRID) [PMID 26167880]; LLPH (IntAct/BioGRID) [PMID 32707033]; LMNA (BioGRID) [PMID 26167880]; LMNB1 (BioGRID) [PMID 26167880]; LMO7 (BioGRID) [PMID 26167880]; LRRC34 (BioGRID) [PMID 26167880].
SRPK2 interacts with LRRC52 (BioGRID) [PMID 26167880]; LRRN4CL (IntAct/BioGRID) [PMID 23602568]; LUC7L (IntAct/BioGRID) [PMID 23602568, 26167880, 26186194, 28514442, 32707033, 33961781 and 1 more]; LUC7L2 (IntAct/BioGRID) [PMID 23602568, 26186194, 28514442, 32707033, 33961781, 34133714]; LUC7L3 (IntAct/BioGRID) [PMID 12565863, 23602568, 32707033]; LUZP4 (IntAct/BioGRID) [PMID 25416956]; LYAR (IntAct/BioGRID) [PMID 32707033]; LZTS2 (IntAct) [PMID 23602568]; MAB21L2 (IntAct/BioGRID) [PMID 23602568]; MACF1 (BioGRID) [PMID 26167880]; MACO1 (BioGRID) [PMID 26167880]; MACROH2A2 (IntAct/BioGRID) [PMID 32707033]; MAGEB1 (IntAct/BioGRID) [PMID 23602568]; MAGEB2 (BioGRID) [PMID 33961781]; MAGOH (IntAct/BioGRID) [PMID 23602568]; MAK16 (IntAct/BioGRID) [PMID 32707033]; MAML2 (BioGRID) [PMID 26167880]; MAP1S (BioGRID) [PMID 26167880]; MAP2K3 (BioGRID) [PMID 27684187]; MAP3K20 (BioGRID) [PMID 26167880]; MAP4 (BioGRID) [PMID 26167880]; MAP7 (BioGRID) [PMID 26167880]; MAP7D1 (BioGRID) [PMID 26167880]; MAPKAPK3 (BioGRID) [PMID 26167880]; MAPKAPK5 (IntAct/BioGRID) [PMID 23602568].
SRPK2 interacts with MAPRE1 (BioGRID) [PMID 26167880]; MAPT (BioGRID) [PMID 23197718, 28826672]; MARCHF10 (IntAct/BioGRID) [PMID 23602568]; MAST2 (BioGRID) [PMID 26167880]; MATR3 (BioGRID) [PMID 26167880]; MCM4 (IntAct/BioGRID) [PMID 32707033]; MCOLN3 (IntAct/BioGRID) [PMID 23602568]; MDC1 (BioGRID) [PMID 26167880]; MDK (IntAct/BioGRID) [PMID 23602568]; MEN1 (BioGRID) [PMID 35850772]; MFAP1 (IntAct/BioGRID) [PMID 32707033]; MFSD10 (BioGRID) [PMID 26167880]; MIB2 (BioGRID) [PMID 26167880]; MIPOL1 (BioGRID) [PMID 26167880]; MKI67 (IntAct/BioGRID) [PMID 26949251]; MMP23B (BioGRID) [PMID 26167880]; MOV10 (IntAct/BioGRID) [PMID 32707033]; MPP3 (IntAct/BioGRID) [PMID 23602568]; MRPS11 (IntAct) [PMID 23602568]; MRPS18B (IntAct/BioGRID) [PMID 32707033]; MRPS6 (IntAct/BioGRID) [PMID 23602568]; MRTO4 (IntAct/BioGRID) [PMID 32707033]; MSI2 (BioGRID) [PMID 34133714]; MTCL1 (BioGRID) [PMID 26167880]; MYBBP1A (BioGRID) [PMID 33961781].
SRPK2 interacts with MYCBP2 (BioGRID) [PMID 26167880]; MYCN (BioGRID) [PMID 35013218]; MYLIP (BioGRID) [PMID 26167880]; MYO18B (BioGRID) [PMID 26167880]; MYO1B (IntAct/BioGRID) [PMID 32707033]; MYO1E (BioGRID) [PMID 26167880]; MZT2B (BioGRID) [PMID 26167880]; NADK (BioGRID) [PMID 26167880]; NAGK (BioGRID) [PMID 26167880]; NAT10 (IntAct/BioGRID) [PMID 32707033]; NCBP1 (IntAct/BioGRID) [PMID 32707033]; NCBP2 (IntAct/BioGRID) [PMID 32707033]; NCBP3 (IntAct/BioGRID) [PMID 23602568]; NCK2 (IntAct/BioGRID) [PMID 23602568]; NCL (BioGRID) [PMID 26167880]; NEIL1 (BioGRID) [PMID 33961781]; NEK7 (IntAct/BioGRID) [PMID 32707033]; NELFE (IntAct/BioGRID) [PMID 23602568]; NGDN (BioGRID) [PMID 26167880]; NGLY1 (IntAct/BioGRID) [PMID 23602568]; NIFK (IntAct/BioGRID) [PMID 32707033]; NIP7 (IntAct/BioGRID) [PMID 32707033, 33961781]; NKAP (IntAct/BioGRID) [PMID 26167880, 32707033]; NKRF (IntAct/BioGRID) [PMID 32707033]; NKTR (BioGRID) [PMID 33961781].
SRPK2 interacts with NOC2L (IntAct/BioGRID) [PMID 32707033, 33961781]; NOC3L (IntAct/BioGRID) [PMID 32707033, 33961781]; NOL10 (IntAct/BioGRID) [PMID 32707033]; NOL8 (BioGRID) [PMID 33961781]; NOL9 (IntAct/BioGRID) [PMID 32707033]; NOLC1 (BioGRID) [PMID 26167880]; NOM1 (IntAct/BioGRID) [PMID 32296183]; NOP16 (IntAct/BioGRID) [PMID 23602568]; NOP2 (IntAct/BioGRID) [PMID 23602568, 26344197, 33961781]; NOP53 (IntAct/BioGRID) [PMID 26167880, 32707033, 33961781]; NOP56 (IntAct/BioGRID) [PMID 32707033]; NPM1 (BioGRID) [PMID 33961781]; NPM2 (IntAct/BioGRID) [PMID 23602568]; NSA2 (IntAct/BioGRID) [PMID 32707033]; NSG1 (IntAct/BioGRID) [PMID 23602568, 32707033]; NSMCE4A (IntAct/BioGRID) [PMID 23602568]; NSRP1 (IntAct/BioGRID) [PMID 23602568, 35271311]; NSUN5P2 (BioGRID) [PMID 26167880]; NTHL1 (BioGRID) [PMID 26167880]; NTRK1 (BioGRID) [PMID 25921289]; NUDT21 (IntAct/BioGRID) [PMID 23602568]; NUP50 (IntAct/BioGRID) [PMID 23602568]; NXF1 (BioGRID) [PMID 26167880]; NXPE4 (BioGRID) [PMID 26167880]; NXT2 (IntAct/BioGRID) [PMID 23602568].
SRPK2 interacts with OBI1 (BioGRID) [PMID 26167880]; OCEL1 (IntAct/BioGRID) [PMID 23602568]; OR5A1 (IntAct) [PMID 23602568]; OTOF (BioGRID) [PMID 26167880]; PABPC1 (IntAct/BioGRID) [PMID 23602568]; PABPC4 (IntAct/BioGRID) [PMID 23602568]; PAK4 (IntAct/BioGRID) [PMID 23602568]; PALLD (BioGRID) [PMID 26167880]; PAXBP1 (IntAct/BioGRID) [PMID 32707033, 33961781]; PCBP1 (IntAct/BioGRID) [PMID 23602568, 26167880]; PCF11 (BioGRID) [PMID 26167880]; PDCD11 (IntAct/BioGRID) [PMID 32707033, 33961781]; PDCL3 (BioGRID) [PMID 26167880]; PDE7B (IntAct/BioGRID) [PMID 23602568]; PELI1 (IntAct/BioGRID) [PMID 23602568]; PELP1 (IntAct/BioGRID) [PMID 32707033]; PES1 (IntAct/BioGRID) [PMID 32707033]; PFN1 (BioGRID) [PMID 34079125]; PHAX (IntAct/BioGRID) [PMID 32707033]; PHF5A (IntAct/BioGRID) [PMID 32707033]; PHF6 (IntAct/BioGRID) [PMID 26167880, 32707033]; PHKA2 (BioGRID) [PMID 32707033]; PHLDB1 (BioGRID) [PMID 26167880]; PKD1L2 (BioGRID) [PMID 26167880]; PLEKHA5 (BioGRID) [PMID 26167880].
SRPK2 interacts with PNISR (BioGRID) [PMID 26167880]; PNMA8B (BioGRID) [PMID 26167880]; PNN (IntAct/BioGRID) [PMID 23602568, 26167880, 32707033]; POLB (IntAct/BioGRID) [PMID 23602568]; POLDIP3 (BioGRID) [PMID 26167880]; POLR2A (IntAct/BioGRID) [PMID 32707033]; POLRMT (IntAct/BioGRID) [PMID 32707033]; POP1 (IntAct/BioGRID) [PMID 32707033]; PPAN (IntAct/BioGRID) [PMID 32707033]; PPHLN1 (BioGRID) [PMID 26167880]; PPIA (IntAct/BioGRID) [PMID 23602568, 26167880]; PPIG (BioGRID) [PMID 33961781]; PPIL1 (IntAct/BioGRID) [PMID 23602568]; PPM1G (BioGRID) [PMID 26344197]; PPP1R13L (BioGRID) [PMID 26167880]; PRKAA1 (IntAct/BioGRID) [PMID 23602568]; PRKN (BioGRID) [PMID 35509820]; PRKRA (BioGRID) [PMID 33961781]; PRP4K (IntAct/BioGRID) [PMID 23602568, 26167880, 32707033, 33961781]; PRPF38A (IntAct/BioGRID) [PMID 22365833, 23602568, 25416956, 26167880, 32707033, 33961781 and 1 more]; PRPF38B (BioGRID) [PMID 26167880, 33961781]; PRPF4 (IntAct/BioGRID) [PMID 32707033]; PRPF40A (HPRD) [PMID 9171351]; PRPF6 (IntAct/BioGRID) [PMID 32707033]; PRPF8 (IntAct/BioGRID) [PMID 26344197, 32707033].
SRPK2 interacts with PRR20A (BioGRID) [PMID 32296183]; PRR20B (BioGRID) [PMID 32296183]; PRR20C (BioGRID) [PMID 32296183]; PRR20D (IntAct/BioGRID) [PMID 32296183]; PRR20E (BioGRID) [PMID 32296183]; PRRC2A (BioGRID) [PMID 26167880]; PRRC2B (BioGRID) [PMID 26167880]; PRRC2C (BioGRID) [PMID 26167880]; PSMA3 (IntAct/BioGRID) [PMID 23602568]; PSMD13 (BioGRID) [PMID 26167880]; PSPC1 (BioGRID) [PMID 35271311]; PTBP1 (IntAct/BioGRID) [PMID 23602568]; PTBP2 (BioGRID) [PMID 34133714]; PTCD3 (IntAct/BioGRID) [PMID 32707033]; PTDSS1 (IntAct/BioGRID) [PMID 32707033]; PTPN22 (BioGRID) [PMID 26167880]; PUF60 (IntAct/BioGRID) [PMID 32707033, 33961781]; PUM3 (IntAct/BioGRID) [PMID 32707033, 33961781]; PURA (IntAct/BioGRID) [PMID 32707033]; PURB (IntAct/BioGRID) [PMID 32707033]; PURG (BioGRID) [PMID 33961781]; PWP1 (IntAct/BioGRID) [PMID 32707033]; PYHIN1 (BioGRID) [PMID 28077445]; RABEP1 (BioGRID) [PMID 26167880]; RACK1 (IntAct/BioGRID) [PMID 32707033].
SRPK2 interacts with RAD18 (BioGRID) [PMID 35831314]; RAF1 (BioGRID) [PMID 36244648]; RALY (IntAct/BioGRID) [PMID 32707033]; RARA (BioGRID) [PMID 33961781]; RASGRF1 (BioGRID) [PMID 26167880]; RBBP6 (IntAct/BioGRID) [PMID 23602568, 32460013, 33961781]; RBM15 (IntAct/BioGRID) [PMID 23602568, 26167880]; RBM15B (BioGRID) [PMID 26167880]; RBM17 (IntAct/BioGRID) [PMID 32707033]; RBM19 (BioGRID) [PMID 26167880]; RBM23 (IntAct/BioGRID) [PMID 22365833, 23602568, 33961781]; RBM26 (BioGRID) [PMID 33961781, 35271311]; RBM27 (IntAct/BioGRID) [PMID 32707033, 33961781]; RBM28 (IntAct/BioGRID) [PMID 32707033, 33961781]; RBM34 (IntAct/BioGRID) [PMID 32707033, 33961781]; RBM39 (IntAct/BioGRID) [PMID 22365833, 23602568, 25416956, 26167880, 28302793, 32707033 and 2 more]; RBM4 (IntAct/BioGRID) [PMID 32707033]; RBM8A (IntAct/BioGRID) [PMID 23602568]; RBMX (BioGRID) [PMID 26167880]; RBMX2 (BioGRID) [PMID 33961781]; RC3H1 (BioGRID) [PMID 30209976]; RECQL5 (BioGRID) [PMID 33961781]; REXO4 (IntAct/BioGRID) [PMID 32707033, 33961781]; RIPK3 (BioGRID) [PMID 26167880]; RIT1 (IntAct/BioGRID) [PMID 23602568].
SRPK2 interacts with RIT2 (IntAct/BioGRID) [PMID 23602568]; RNF113A (BioGRID) [PMID 35819319]; RNF4 (IntAct/BioGRID) [PMID 23602568]; RNPC3 (BioGRID) [PMID 33961781]; RNPS1 (IntAct/BioGRID) [PMID 17353931, 22365833, 25416956, 32296183, 32707033, 33961781]; RPF2 (IntAct/BioGRID) [PMID 32707033, 33961781]; RPL10A (BioGRID) [PMID 33961781]; RPL11 (BioGRID) [PMID 33961781]; RPL13 (BioGRID) [PMID 26167880, 33961781]; RPL13A (BioGRID) [PMID 33961781]; RPL14 (BioGRID) [PMID 33961781]; RPL15 (BioGRID) [PMID 33961781]; RPL17 (BioGRID) [PMID 33961781]; RPL18A (BioGRID) [PMID 33961781]; RPL22 (IntAct/BioGRID) [PMID 23602568]; RPL23A (BioGRID) [PMID 33961781]; RPL26L1 (BioGRID) [PMID 33961781]; RPL28 (BioGRID) [PMID 33961781]; RPL3 (BioGRID) [PMID 33961781]; RPL31 (BioGRID) [PMID 33961781, 34079125]; RPL32 (BioGRID) [PMID 33961781]; RPL34 (BioGRID) [PMID 26167880]; RPL37 (BioGRID) [PMID 26167880]; RPL39L (IntAct/BioGRID) [PMID 23602568]; RPL4 (BioGRID) [PMID 33961781].
SRPK2 interacts with RPL41 (IntAct/BioGRID) [PMID 23602568]; RPL7A (BioGRID) [PMID 33961781]; RPLP0 (BioGRID) [PMID 33961781]; RPLP2 (BioGRID) [PMID 26167880]; RPS10 (BioGRID) [PMID 33961781]; RPS16 (BioGRID) [PMID 35271311]; RPS19 (BioGRID) [PMID 33961781]; RPS26 (BioGRID) [PMID 26167880]; RPS3A (BioGRID) [PMID 33961781]; RPS6 (BioGRID) [PMID 33961781, 34079125]; RPS8 (BioGRID) [PMID 33961781]; RPSA2 (BioGRID) [PMID 33961781]; RRM2B (BioGRID) [PMID 26167880]; RRP1 (IntAct/BioGRID) [PMID 26167880, 32707033]; RRP12 (IntAct/BioGRID) [PMID 32707033]; RRP15 (IntAct/BioGRID) [PMID 32707033]; RRP1B (IntAct/BioGRID) [PMID 26167880, 32707033, 33961781]; RRP8 (IntAct/BioGRID) [PMID 32707033, 33961781]; RRP9 (IntAct/BioGRID) [PMID 32707033, 33961781]; RRS1 (IntAct/BioGRID) [PMID 32707033, 33961781]; RSL1D1 (BioGRID) [PMID 26167880, 33961781]; RSRC1 (IntAct/BioGRID) [PMID 23602568, 33961781]; RSRC2 (IntAct/BioGRID) [PMID 23602568, 33961781]; RSRP1 (IntAct/BioGRID) [PMID 23602568]; RTF1 (IntAct/BioGRID) [PMID 23602568].
SRPK2 interacts with RWDD2B (IntAct/BioGRID) [PMID 23602568]; RXFP1 (BioGRID) [PMID 26167880]; RYBP (IntAct) [PMID 34316702]; S100A4 (BioGRID) [PMID 26167880]; SAFB (BioGRID) [PMID 26167880]; SART1 (IntAct/BioGRID) [PMID 26167880, 32707033]; SBK1 (BioGRID) [PMID 26167880]; SCAF1 (IntAct/BioGRID) [PMID 26167880, 32707033, 33961781]; SCAF11 (BioGRID) [PMID 33961781]; SCAF4 (IntAct/BioGRID) [PMID 32707033, 33961781]; SDK2 (BioGRID) [PMID 26167880]; SDR42E1 (IntAct/BioGRID) [PMID 23602568]; SEC16B (BioGRID) [PMID 26167880]; SEC23B (IntAct/BioGRID) [PMID 23602568]; SELENOS (IntAct/BioGRID) [PMID 23602568]; SERF1A (IntAct) [PMID 23602568]; SERF1B (IntAct) [PMID 23602568]; SERPING1 (BioGRID) [PMID 26167880]; SETD2 (BioGRID) [PMID 33961781]; SFSWAP (IntAct/BioGRID) [PMID 32707033, 33961781]; SGPL1 (BioGRID) [PMID 26167880]; SIPA1L3 (BioGRID) [PMID 26167880]; SIRT6 (BioGRID) [PMID 34244565]; SLAIN2 (IntAct/BioGRID) [PMID 23602568]; SLC13A2 (BioGRID) [PMID 26167880].
SRPK2 interacts with SLC17A6 (BioGRID) [PMID 26167880]; SLC25A1 (IntAct/BioGRID) [PMID 32707033]; SLC39A12 (BioGRID) [PMID 33961781]; SLFN5 (BioGRID) [PMID 26167880]; SLTM (BioGRID) [PMID 26167880]; SMCHD1 (BioGRID) [PMID 26167880]; SNIP1 (IntAct/BioGRID) [PMID 22365833, 26167880, 32296183]; SNRNP200 (IntAct/BioGRID) [PMID 32707033]; SNRNP27 (IntAct/BioGRID) [PMID 22365833, 23602568, 25416956, 34133714]; SNRNP35 (IntAct/BioGRID) [PMID 23602568]; SNRNP40 (IntAct/BioGRID) [PMID 32707033]; SNRNP70 (IntAct/BioGRID) [PMID 9472028, 22365833, 23602568, 26167880, 28514442, 29802200 and 2 more]; SNRPA (IntAct/BioGRID) [PMID 23602568, 32707033, 35271311]; SNRPB (IntAct/BioGRID) [PMID 23602568]; SNRPC (IntAct/BioGRID) [PMID 23602568, 32707033, 33961781]; SNRPD1 (IntAct/BioGRID) [PMID 23602568]; SNRPE (BioGRID) [PMID 33961781]; SNRPF (IntAct/BioGRID) [PMID 32707033, 35271311]; SNRPGP15 (IntAct/BioGRID) [PMID 32707033]; SNURF (IntAct/BioGRID) [PMID 23602568]; SON (IntAct/BioGRID) [PMID 23602568, 26167880, 32707033, 33961781]; SOX2 (BioGRID) [PMID 34732716]; SPDEF (BioGRID) [PMID 26167880]; SPEN (BioGRID) [PMID 26167880]; SQSTM1 (BioGRID) [PMID 30581152].
SRPK2 interacts with SRC (BioGRID) [PMID 26167880]; SREK1 (IntAct/BioGRID) [PMID 23602568, 32707033, 33961781]; SRI (IntAct/BioGRID) [PMID 23602568]; SRP72 (IntAct/BioGRID) [PMID 32707033]; SRPK1 (IntAct/BioGRID) [PMID 21157427, 32707033, 33961781]; SRPK3 (IntAct/BioGRID) [PMID 32707033]; SRRM1 (IntAct/BioGRID) [PMID 23602568, 26167880, 32707033, 33961781]; SRRM2 (IntAct/BioGRID) [PMID 23602568, 26167880, 32707033, 33961781]; SRRT (IntAct/BioGRID) [PMID 32707033]; SRSF1 (IntAct/BioGRID/HPRD) [PMID 9472028, 10196197, 12565863, 23602568, 33961781]; SRSF10 (IntAct/BioGRID) [PMID 23602568, 32707033, 33961781]; SRSF11 (IntAct/BioGRID) [PMID 26167880, 32296183, 32707033, 33961781, 34133714]; SRSF12 (IntAct/BioGRID) [PMID 23602568, 33961781, 34133714]; SRSF2 (IntAct/BioGRID) [PMID 9472028, 19592491, 21157427, 23602568, 32707033]; SRSF3 (IntAct/BioGRID) [PMID 9472028, 23602568, 26167880, 33961781]; SRSF4 (IntAct/BioGRID) [PMID 32707033]; SRSF5 (IntAct/BioGRID) [PMID 9472028, 23602568, 32707033, 33961781]; SRSF6 (IntAct/BioGRID) [PMID 9472028, 23602568, 26167880, 32707033, 33961781]; SRSF7 (IntAct/BioGRID) [PMID 23602568, 33961781]; SRSF8 (IntAct/BioGRID) [PMID 23602568, 32296183, 33961781, 34133714]; SRSF9 (IntAct/BioGRID) [PMID 23602568]; SRXN1 (BioGRID) [PMID 26167880]; STAU1 (IntAct/BioGRID) [PMID 32707033]; STON1 (IntAct/BioGRID) [PMID 23602568]; SUPT16H (IntAct/BioGRID) [PMID 23602568].
SRPK2 interacts with SUPT6H (BioGRID) [PMID 33961781]; SURF6 (IntAct/BioGRID) [PMID 32707033, 33961781]; SYCP2 (BioGRID) [PMID 26167880]; TAF1C (BioGRID) [PMID 33961781]; TAF1D (BioGRID) [PMID 33961781]; TAF7L (IntAct/BioGRID) [PMID 23602568]; TCEANC2 (BioGRID) [PMID 26167880]; TCOF1 (IntAct/BioGRID) [PMID 23602568, 32707033]; TDP2 (IntAct/BioGRID) [PMID 23602568]; TFIP11 (BioGRID) [PMID 33961781]; THRAP3 (IntAct/BioGRID) [PMID 23602568, 32707033]; TJP2 (IntAct/BioGRID) [PMID 23602568, 26167880, 33961781, 34079125]; TLE4 (BioGRID) [PMID 23602568]; TLE5 (IntAct/BioGRID) [PMID 25416956]; TMEM14A (IntAct) [PMID 23602568]; TMPO (BioGRID) [PMID 26167880]; TMPRSS11A (BioGRID) [PMID 26167880]; TMSB10 (BioGRID) [PMID 26167880]; TNFAIP8L2 (BioGRID) [PMID 26167880]; TNFRSF10C (IntAct/BioGRID) [PMID 23602568]; TNIP2 (IntAct/BioGRID) [PMID 23602568]; TNS3 (BioGRID) [PMID 26167880]; TOE1 (IntAct/BioGRID) [PMID 32707033]; TOGARAM1 (BioGRID) [PMID 26167880]; TOLLIP (BioGRID) [PMID 33545068].
SRPK2 interacts with TOP1 (IntAct/BioGRID) [PMID 26167880, 32707033]; TOP2A (IntAct/BioGRID) [PMID 32707033]; TOP2B (IntAct/BioGRID) [PMID 32707033]; TPD52 (IntAct/BioGRID) [PMID 23602568]; TRA2A (IntAct/BioGRID) [PMID 23602568, 26167880, 32707033, 33961781]; TRA2B (IntAct/BioGRID) [PMID 23602568, 26167880, 32296183, 32707033]; TRIM25 (IntAct/BioGRID) [PMID 29117863, 32707033]; TRIM41 (IntAct/BioGRID) [PMID 23602568]; TRIM67 (BioGRID) [PMID 36215168]; TRIP12 (BioGRID) [PMID 26167880]; TRMT10C (BioGRID) [PMID 35831314]; TRUB1 (IntAct) [PMID 23602568]; TTN (IntAct/BioGRID) [PMID 23602568]; TUBA1B (BioGRID) [PMID 26167880]; TWNK (BioGRID) [PMID 33961781]; TXN (BioGRID) [PMID 26167880]; U2AF1 (IntAct/BioGRID) [PMID 22365833, 23602568, 25416956, 28514442, 33961781, 34133714]; U2AF2 (IntAct/BioGRID/HPRD) [PMID 9472028, 16189514, 23602568, 28514442, 32296183, 32707033 and 1 more]; U2SURP (IntAct/BioGRID) [PMID 32707033]; UBD (IntAct/BioGRID) [PMID 23602568]; UBE2E2 (IntAct/BioGRID) [PMID 23602568]; UBE2I (BioGRID) [PMID 34133714]; UBR4 (BioGRID) [PMID 26167880]; UBTF (IntAct/BioGRID) [PMID 32707033]; UFL1 (BioGRID) [PMID 32807901].
SRPK2 interacts with UNKL (BioGRID) [PMID 34133714]; UPF3B (BioGRID) [PMID 26167880]; URB2 (IntAct/BioGRID) [PMID 32707033, 33961781]; USP36 (BioGRID) [PMID 26167880]; USP39 (IntAct/BioGRID) [PMID 26167880, 32707033]; UTP23 (BioGRID) [PMID 33961781]; VAC14 (BioGRID) [PMID 26167880]; VAV2 (IntAct/BioGRID) [PMID 18654987]; VIRMA (BioGRID) [PMID 29507755]; VRK1 (IntAct/BioGRID) [PMID 23602568]; VSTM2L (BioGRID) [PMID 26167880]; WBP11 (BioGRID) [PMID 35831314]; WDR12 (BioGRID) [PMID 33961781]; WDR24 (BioGRID) [PMID 26167880]; WDR5 (IntAct/BioGRID) [PMID 23602568]; WDR70 (BioGRID) [PMID 26167880]; WWP2 (BioGRID) [PMID 31048545]; XRCC5 (BioGRID) [PMID 26167880]; XRN2 (IntAct/BioGRID) [PMID 32707033]; YBX1 (BioGRID) [PMID 26343856]; YBX3 (BioGRID) [PMID 26167880]; YPEL2 (IntAct/BioGRID) [PMID 23602568]; YPEL3 (IntAct/BioGRID) [PMID 23602568]; YRDC (BioGRID) [PMID 26167880]; YTHDC1 (IntAct/BioGRID) [PMID 23602568, 32707033, 33961781].
SRPK2 interacts with YTHDC2 (IntAct/BioGRID) [PMID 26167880, 32707033]; YWHAB (IntAct/BioGRID) [PMID 19592491, 23602568]; ZBTB2 (BioGRID) [PMID 33301849]; ZC3H13 (BioGRID) [PMID 26167880]; ZC3H18 (BioGRID) [PMID 26167880, 29298432, 33961781]; ZC3HAV1 (IntAct/BioGRID) [PMID 32707033]; ZCCHC17 (BioGRID) [PMID 26167880]; ZDHHC5 (BioGRID) [PMID 26167880]; ZFC3H1 (BioGRID) [PMID 26167880]; ZFHX4 (BioGRID) [PMID 26167880]; ZFP62 (BioGRID) [PMID 33961781]; ZFP91 (BioGRID) [PMID 26167880]; ZMAT4 (IntAct/BioGRID) [PMID 23602568]; ZMYM4 (BioGRID) [PMID 26167880]; ZNF140 (BioGRID) [PMID 26167880]; ZNF234 (BioGRID) [PMID 26167880]; ZNF321P (IntAct) [PMID 23602568]; ZNF326 (IntAct/BioGRID) [PMID 32707033]; ZNF330 (BioGRID) [PMID 34079125]; ZNF529 (BioGRID) [PMID 26167880]; ZNF592 (BioGRID) [PMID 26167880]; ZNF593 (BioGRID) [PMID 26167880]; ZNF616 (BioGRID) [PMID 26167880]; ZNF638 (IntAct/BioGRID) [PMID 32707033, 33961781]; ZNF668 (BioGRID) [PMID 33961781].
SRPK2 interacts with ZRANB2 (IntAct/BioGRID) [PMID 23602568]; ZRSR2 (IntAct/BioGRID) [PMID 23602568, 25416956, 26186194, 28514442, 32296183, 33961781 and 1 more]; ZSCAN12 (IntAct/BioGRID) [PMID 32296183]; ZSCAN9 (IntAct/BioGRID) [PMID 25416956, 32296183].